ribose phosphate diphosphokinase activity
Gallus gallus, Gene Ontology annotations

Catalysis of the reaction: D-ribose 5-phosphate + ATP = 5-phospho-alpha-D-ribose 1-diphosphate + AMP + 2 H+.

Identifier: GO:0004749
Synonyms: ribose-phosphate pyrophosphokinase activity
Parent terms: is a diphosphotransferase activity
Aspect: molecular function
Evidence codes: IEA electronic annotation; ISS sequence or structural similarity

Genes annotated directly (2):
- PRPS1L1 (phosphoribosyl pyrophosphate synthetase 1-like 1): enables, IEA
- PRPS2 (phosphoribosyl pyrophosphate synthetase 2): enables, IEA; ISS
